# nitroglycerin metabolic process

Organism: Mus musculus
Source: Gene Ontology annotations
Aspect: biological process
Evidence codes: IEA electronic annotation; ISO sequence orthology

The chemical reactions and pathways involving nitroglycerin, a well-known nitrate ester and an important component of dynamite and other propellants. Toxic to algae, invertebrate, and vertebrates.

Genes annotated directly (1):
- Aldh2 (aldehyde dehydrogenase 2, mitochondrial): involved in, IEA; ISO

Identifier: GO:0018937
Synonyms: NG metabolic process; NG metabolism; nitroglycerin metabolism
Parent terms: is a xenobiotic metabolic process
